rRNA (adenine-N6,N6-)-dimethyltransferase activity
Candida dubliniensis CD36, Gene Ontology annotations

Catalysis of the dimethylation of two adjacent adenine residues in a rRNA, using S-adenosyl-L-methionine as a methyl donor.

Identifier: GO:0000179
Synonyms: 18S rRNA dimethylase activity; dimethyladenosine transferase activity; S-adenosylmethionine-6-N', N'-adenosyl(rRNA) dimethyltransferase activity
Parent terms: is a N-methyltransferase activity; is a rRNA (adenine) methyltransferase activity
Aspect: molecular function
Evidence codes: IEA electronic annotation

Genes annotated directly (1):
- DIM1 (putative dimethyladenosine transferase): enables, IEA
